# cellular bud tip

Organism: Candida tropicalis MYA-3404
Source: Gene Ontology annotations
Aspect: cellular component
Evidence codes: IEA electronic annotation

The end of a cellular bud distal to the site of attachment to the mother cell.

Genes annotated directly: located in, IEA (10):
SEC15 SPA2 MYO5 SEC4 KAR9 SEC3 CRL1 CDC42 BNI1 CTRG_04661

Identifier: GO:0005934
Parent terms: is a site of polarized growth; part of cellular bud
Child terms with annotated genes: cellular bud tip polarisome (1)
